cone-rod dystrophy 13
Caenorhabditis elegans, Alliance of Genome Resources disease annotations

A cone-rod dystrophy that has material basis in mutation in the RPGRIP1 gene on chromosome 14q11.2.

Identifier: DOID:0111016
Synonyms: cone-rod dystrophy 4; CORD13
Parent terms: is a cone-rod dystrophy; is a retinitis pigmentosa
Evidence codes: IEA electronic annotation

Associated genes (1):
- mks-5 (Protein fantom): implicated via orthology, IEA based on RPGRIP1 (Hsa)
